photoreceptor cell R7 of pale ommatidium
Drosophila melanogaster, Alliance of Genome Resources curated wild-type expression

Photoreceptor cell R7 that is part of a pale ommatidium and expresses Rhodopsin 3 (Wernet and Desplan, 2004). It outputs to Dm8 neurons in medulla layer M6 (Gao et al., 2008; Sancer et al., 2019). It receives synaptic input from photoreceptor cell R8 of the same column (Takemura et al., 2008; Takemura et al., 2015), mostly in M3 (Takemura et al., 2008).

Identifier: FBbt:02000006
Synonyms: pR7; R7p
Parent terms: is a photoreceptor cell R7; part of pale ommatidium

Genes expressed here (1):
- Rh3 (Rhodopsin 3): (pupal stage, immunohistochemistry) PMID:24503853; (pharate adult stage P10, immunohistochemistry) PMID:24503853; 17 more
